regulation of autophagosome size
Rattus norvegicus, Gene Ontology annotations

Any process that modulates the size of the autophagosome.

Identifier: GO:0016243
Synonyms: regulation of autophagic vacuole size
Parent terms: is a regulation of cellular component size; is a autophagosome organization
Child terms with annotated genes: positive regulation of autophagosome size (1)
Aspect: biological process
Evidence codes: IBA biological aspect of ancestor; IEA electronic annotation; IMP mutant phenotype; ISO sequence orthology; ISS sequence or structural similarity

Genes annotated directly (3):
- Atp13a2 (ATPase cation transporting 13A2): involved in, IMP PMID:22186024; IBA; IEA; ISO
- Cln3 (CLN3 lysosomal/endosomal transmembrane protein, battenin): involved in, ISO
- Dnajc16 (DnaJ heat shock protein family (Hsp40) member C16): involved in, ISS; ISO

Further genes annotated to more specific terms (1):
Elavl1
